APOOL (Homo sapiens): relations recorded in MSigDB transcription factor motif sets

APOOL has its expression controlled by GATA1; MECOM; STAT1; STAT2.